decreased aggression towards male mice
Mus musculus, Mouse Genome Informatics, Mammalian Phenotype annotations of single-gene genotypes

when compared to controls, subjects exhibit less than normal level of domineering, assaultive posture and/or hostile physical action towards male mice

Identifier: MP:0003862
Synonyms: reduced aggression towards males
Parent terms: is a decreased aggression towards mice

Genes whose perturbation gives this phenotype (17):
- Apba2 (amyloid beta precursor protein binding family A member 2): Apba2<tm1Tsuz>/Apba2<tm1Tsuz> PMID:19420255
- Cdh2 (cadherin 2): Cdh2<em1Obir>/Cdh2<em1Obir> PMID:34702855
- Crebbp (CREB binding protein): Crebbp<tm2Pkb>/Crebbp<tm2Pkb> PMID:26730956
- Cyp19a1 (cytochrome P450, family 19, subfamily a, polypeptide 1): Cyp19a1<tm1Sih>/Cyp19a1<tm1Sih> PMID:12845227
- Drd2 (dopamine receptor D2): Drd2<tm1Yyw>/Drd2<tm1Yyw> PMID:11303741
- Esr1 (estrogen receptor 1 (alpha)): Esr1<tm1Ksk>/Esr1<tm1Ksk> PMID:11114183
- Gad2 (glutamic acid decarboxylase 2): Gad2<tm1Oba>/Gad2<tm1Oba> PMID:10814732; Gad2<tm1Oba>/Gad2<+> PMID:10814732
- Gng8 (guanine nucleotide binding protein (G protein), gamma 8): Gng8<tm1(tTA)Rtir>/Gng8<tm1(tTA)Rtir> PMID:23836683
- Gria1 (glutamate receptor, ionotropic, AMPA1 (alpha 1)): Gria1<tm1Rsp>/Gria1<tm1Rsp> PMID:15344919; Gria1<tm1Erk>/Gria1<tm1Erk> PMID:15344919
- Grn (granulin): Grn<tm1Blrl>/Grn<tm1Blrl> PMID:22062772
- Kirrel3 (kirre like nephrin family adhesion molecule 3): Kirrel3<tm1.1Jfcl>/Kirrel3<tm1.1Jfcl> PMID:23637329
- Lsamp (limbic system-associated membrane protein): Lsamp<tm1Jinn>/Lsamp<tm1Jinn> PMID:20888367
- Mc5r (melanocortin 5 receptor): Mc5r<tm1Cone>/Mc5r<tm1Cone> PMID:14733892
- Nos1 (nitric oxide synthase 1, neuronal): Nos1<tm1Plh>/Nos1<tm1Plh> PMID:10479702
- Pten (phosphatase and tensin homolog): Pten<tm1Rps>/Pten<+> PMID:25561290
- Trpc2 (transient receptor potential cation channel, subfamily C, member 2): Trpc2<tm1Rax>/Trpc2<tm1Rax> PMID:11972034
- Vmn2r53 (vomeronasal 2, receptor 53): Vmn2r53<em1Ktou>/Vmn2r53<em1Ktou> PMID:35654036
